cysteine-type endopeptidase activity
Dictyostelium discoideum, Gene Ontology annotations

Catalysis of the hydrolysis of internal, alpha-peptide bonds in a polypeptide chain by a mechanism in which the sulfhydryl group of a cysteine residue at the active center acts as a nucleophile.

Identifier: GO:0004197
Synonyms: thiol endopeptidase activity
Parent terms: is a endopeptidase activity; is a cysteine-type peptidase activity
Child terms with annotated genes: GPI-anchor transamidase activity (1); calcium-dependent cysteine-type endopeptidase activity (1); ubiquitin-like protein-specific endopeptidase activity (1)
Aspect: molecular function
Evidence codes: IBA biological aspect of ancestor; IEA electronic annotation

Genes annotated directly (5):
- DDB_G0290325 (hypothetical protein): enables, IEA; IBA
- pcp (hypothetical protein): enables, IEA
- DDB_G0277689 (hypothetical protein): enables, IEA
- DDB_G0288563 (hypothetical protein): enables, IEA; IBA
- ctsB (cathepsin B precursor): enables, IEA; IBA

Genes annotated directly: enables, IBA (16):
cprC, cprG, atg4-2, cprD, DDB_G0272298, DDB_G0288221, cprB, atg4-1, cprA, DDB_G0286055, cprE, gmsA, DDB_G0293508, DDB_G0282991, cprF, DDB_G0283753

Genes annotated directly: enables, IBA; IEA (10):
- DDB_G0280187 (cathepsin Z-like protein)
- DDB_G0292462 (hypothetical protein)
- DDB_G0281077 (hypothetical protein)
- DDB_G0291191 (cysteine protease)
- DDB_G0272742 (hypothetical protein)
- DDB_G0274385 (hypothetical protein)
- DDB_G0278401 (hypothetical protein)
- ctsZ (cathepsin Z precursor)
- DDB_G0276111 (hypothetical protein)
- DDB_G0281079 (hypothetical protein)

Further genes annotated to more specific terms (3):
- cplA (calpain-like cysteine protease)
- pigK (phosphatidylinositol glycan, class K)
- DDB_G0289557 (hypothetical protein)
